Gene set: METHIMAZOLE
Species: Homo sapiens
Database: Enrichr library DGIdb Drug Targets 2024
Set type: protein targets of a drug or compound
Resource: https://dgidb.org/

Genes (16):
BGLAP, CXCL8, JUN, TPO, CSF2, CYP7B1, IL2RA, TNF, CTLA4, GFAP, TP53, CRMP1, DPYSL3, EHMT2, FCGR3B, LEP
